GO term: protein localization to microvillus membrane
Species: Caenorhabditis elegans
Database: Gene Ontology annotations
Description: A process in which a protein is transported to, or maintained in, a location within a microvillus membrane.
Identifier: GO:1904107
Synonyms: protein localisation in microvillus membrane; protein localisation to microvillus membrane; protein localization in microvillus membrane
Parent terms: is a protein localization to membrane; is a protein localization to microvillus; is a protein localization to cell periphery
Aspect: biological process
Evidence codes: IMP mutant phenotype

Genes annotated directly (3):
- bbs-8 (Tetratricopeptide repeat protein 8): involved in, IMP PMID:25335890
- daf-25 (Dauer abnormal formation protein 25): involved in, IMP PMID:25335890
- osm-12 (BBSome complex member bbs-7): involved in, IMP PMID:25335890
